# isoprenoid diphosphate phosphatase activity

Organism: Homo sapiens
Source: Gene Ontology annotations
Aspect: molecular function
Evidence codes: IDA direct assay

Catalysis of the dephosphorylation of isoprenoid diphosphates.

Genes annotated directly (3):
- NUDT15 (nudix hydrolase 15): enables, IDA PMID:38944687
- NUDT18 (nudix hydrolase 18): enables, IDA PMID:38944687
- PLPP6 (phospholipid phosphatase 6): enables, IDA PMID:20110354

Further genes annotated to more specific terms (1):
- DOLPP1 (dolichyldiphosphatase 1)

Identifier: GO:0106405
Parent terms: is a pyrophosphatase activity
Child terms with annotated genes: polyprenyl diphosphate phosphatase activity (4)
